# PMC6198802 F3

Organism: Homo sapiens
Source: Enrichr library PFOCR Pathways 2023
Set type: genes read from a pathway figure of a published paper
Resource: https://pfocr.wikipathways.org/

Genes (12):
- ANGPT1 (angiopoietin 1)
- EPHB2 (EPH receptor B2)
- JAG1 (jagged canonical Notch ligand 1)
- LRP1 (LDL receptor related protein 1)
- NOTCH1 (notch receptor 1)
- NOTCH3 (notch receptor 3)
- PDGFRB (platelet derived growth factor receptor beta)
- PTCH1 (patched 1)
- SHH (sonic hedgehog signaling molecule)
- SMAD4 (SMAD family member 4)
- TGFBR2 (transforming growth factor beta receptor 2)
- VEGFA (vascular endothelial growth factor A)

Study: PMC6198802
